# oxidoreductase activity, acting on NAD(P)H, quinone or similar compound as acceptor

Organism: Pseudomonas aeruginosa PAO1
Source: Gene Ontology annotations
Aspect: molecular function
Evidence codes: IBA biological aspect of ancestor; IDA direct assay; IEA electronic annotation

Catalysis of an oxidation-reduction (redox) reaction in which NADH or NADPH acts as a hydrogen or electron donor and reduces a quinone or a similar acceptor molecule.

Genes annotated directly (6):
- azoR1 (FMN-dependent NADH-azoreductase AzoR): enables, IDA PMID:24915188; IEA; IBA
- PA1204 (NAD(P)H-dependent FMN reductase): enables, IDA PMID:24915188; IEA
- azoR2 (FMN-dependent NADH-azoreductase): enables, IDA PMID:24915188; IEA; IBA
- PA2280 (hypothetical protein): enables, IDA PMID:22304305; IBA; IEA
- wrbA (NAD(P)H dehydrogenase): enables, IDA PMID:16672604
- azoR3 (FMN-dependent NADH-azoreductase): enables, IDA PMID:24915188; IEA; IBA

Genes annotated directly: enables, IEA (17):
- msuE (FMN reductase MsuE)
- nqrA (Na(+)-translocating NADH-quinone reductase subunit A)
- nqrB (Na(+)-translocating NADH-quinone reductase subunit B)
- nqrC (Na(+)-translocating NADH-quinone reductase subunit C)
- nqrD (Na(+)-translocating NADH-quinone reductase subunit D)
- nqrE (Na(+)-translocating NADH-quinone reductase subunit E)
- nqrF (Na(+)-translocating NADH-quinone reductase subunit F)
- nuoD (NADH:-quinone oxidoreductase subunit C/D)
- nuoH (NADH-quinone oxidoreductase subunit H)
- PA0853 (oxidoreductase)
- PA1224 (NAD(P)H dehydrogenase)
- PA1225 (NAD(P)H dehydrogenase)
- PA2580 (hypothetical protein)
- PA3435 (flavodoxin)
- PA3446 (NAD(P)H-dependent FMN reductase)
- PA4513 (oxidoreductase)
- PA4975 (NAD(P)H quinone oxidoreductase)

Further genes annotated to more specific terms (18):
nuoB, PA1024, nuoA2, nuoJ, nuoG, nuoM, nuoN, PA2680, nuoF, ndh, nuoK, PA5190, PA1056, nuoI, PA1883, nuoL, qor, PA3567

Identifier: GO:0016655
Parent terms: is a oxidoreductase activity, acting on NAD(P)H
Child terms with annotated genes: NAD(P)H dehydrogenase (quinone) activity (16); quinone reductase (NADPH) activity (5); NADH dehydrogenase (ubiquinone) activity (12)
